thyroid gland disease
Homo sapiens, Harmonizome dataset DISEASES Text-mining Gene-Disease Association Evidence Scores

An endocrine system disease that is located_in the thyroid. (Human Disease Ontology, DOID_50)

Set type: disease
Association: gene-disease associations from automated text-mining of biomedical literature
Measurement: association by text-mining

Genes (1035):
TG, TRH, TSHR, TPO, SERPINA7, THRB, TSHB, TXNRD2, PRSS3, PRL, SLC26A4, SLC5A8, CTLA4, INS, POMC, DIO2, PTH, CALCA, IGF1, HLA-DRB1, PAX8, THRA, SHBG, FOXE1, SLC5A5,
DUOXA2, BGLAP, ALPP, ALPG, ALPL, PTPN22, THRSP, CD4, DUOX2, ALB, SST, DNAH8, NKX2-1, GHRH, SEM1, DIO1, TTR, SLC5A7, IYD, HLA-C, SLC16A2, GAD2, GNRH1, LEP, HLA-A,
DIO3, CD79A, IFNA1, AVP, GPX4, GPX1, GPX5, TRHR, GNAS, GCG, IGSF1, IL2, ICAM1, RET, APOB, NRGN, CD40, LGALS3, PROP1, PIK3C2A, POU1F1, MGP, CRP, CRH, SOD2,
PTPN12, MPO, CASQ1, SERPINA6, FASLG, IGFBP3, GH1, ADCY2, FLNB, PTPRD, IL2RA, FOXP3, FCRL3, REN, CAT, AIRE, GHRL, CXCL10, HLA-DQA1, IL1B, TPST2, SERINC5, DUOX1, IL6, CBLIF,
CS, FTL, CASQ2, GLIS3, FTH1, PLN, VWF, LPL, TNF, DUOXA1, MYH6, PTPN11, SELENOS, LPO, CTSH, COG2, TRHDE, F8, PTPN3, G6PD, FSHR, IL1A, GOT2, GAST, GOT1,
SMUG1, SLCO1C1, PRTN3, LHCGR, GPR174, STARD6, LHX3, ACE, DECR1, NPPA, HLA-DPB1, PICALM, HK1, ATP2A2, CD5, IFNA2, SCGB3A2, CA1, DBH, TRIM37, TGFB1, PDE8B, CD19, IGF1R, NT5E,
ABHD16A, KCNA5, PYGB, PYGL, GSR, ACHE, CKAP2, SDF4, UCP1, CALM3, BCHE, CALM2, LPA, HLA-DRB4, KCNE3, CALM1, HESX1, F3, PYGM, F2, MB, DYNLT1, IL4, CLTC, H2AC20,
H2AC18, H2AC19, KRT19, APOA1, SLC26A2, GHR, PCNA, COL13A1, VDR, UCP3, PFKM, TBX1, PRELID1, FOS, VIP, GNA15, NKX2-5, ACP3, TF, CDC42EP1, SYDE2, RASD2, HBA2, CXCL9, USP20,
NUDT10, GNA11, IFNB1, CREB1, MYBPC1, HLA-DRB3, HLA-B, PKLR, ADA, HLA-DQA2, SULT2A1, AMD1, CPB2, CXCL11, NDUFA5, SCN4A, UBR1, MARCHF6, NCOR1, BDNF, MDH2, GGT1, CAPZB, VCAM1, CACNA1S,
SELL, PKM, CYP7A1, MDH1, NGF, IFIH1, ZNF764, NPS, MBP, HLA-DQB3, NPY, CP, AQP2, ACTG1, VEGFA, TECTB, CXCR3, IFNA21, LRP2, ATP2A1, LTA, ADAT2, SLC6A7, ZNF252P, WSB1,
ARPC5, PPARG, INSR, NCAM1, NMB, B3GAT1, TH, RAB3D, RETN, IL10, TNFRSF11B, B3GNT1, LAD1, C4A, IFNA17, DICER1, LHPP, MGAM, NR3C1, WDR11, ME2, RALGAPA2, IL18, CD40LG, LYZ,
PTCH1, AGRP, BAX, IGFBP1, SRL, ALMS1, ACTB, CD34, HSPG2, GHRHR, SLC30A10, ME1, PTEN, NUCB2, TES, LYPD1, CNP, JSRP1, LIPE, PTPRC, BDH1, PRDX5, ENO1, HLA-DRB5, TP53,
FN1, GRPEL1, CASR, AKTIP, PDCD1, AR, CTNS, SELE, RTN1, GSTA1, RELN, WEE2, TGM4, H2BC6, H2BC8, H2BC10, MCM7, RCAN2, SYT12, TRAC, HBA1, PCP2, TPST1, FLNA, HECA,
CD80, GSTA3, LXN, GSTA2, GSTA4, LDHA, NR1D1, APOE, CSN1S1, HSD3B1, ESR1, TNFSF10, SERPINE1, RNH1, LNP1, OR6F1, KTI12, ZFAT, APOA2, FBN2, KCND2, CD69, GPHB5, TXN, SLC35A2,
EFL1, CST3, CHAT, IL12B, AFP, KCNJ12, ME3, BPI, PGD, PLA2G1B, CCL2, EDN1, KCNB1, B2M, MMP11, ORC1, F7, ACLY, MUL1, ACYP1, HLA-DQB1, ENPP2, CAMK4, SUMO4, FGF2,
CYP27B1, EIF2AK3, SLC12A1, GNL1, CD276, GJB2, VILL, CSF2, PER1, PPARA, IGFBP5, CHRFAM7A, DNAJC17, LTF, RNASEH2A, AKT1, COL1A2, SSTR2, SFTA3, STAT3, GPX3, ACKR1, KCNJ10, TFRC, CD86,
PVALB, C3, PON1, INE1, PCDHA1, FASN, TRIM45, OAT, KCNE2, GMFB, CD226, GPHRB, GPHRA, ADRB2, KCNJ2, SPAG7, DNPEP, CD3G, ODC1, BACH2, ADRA1B, TNFRSF18, UGT1A10, UGT1A8, RBM28,
UGT1A5, CHGA, GATA2, ETNPPL, USP24, GJA1, MALT1, ATP1B4, HCN2, TYRL, MC4R, NLGN3, PLG, TPH1, TAC1, DYNLL1, TDG, DBR1, STAMBP, LMOD2, PDCL3, CCND1, CTSB, ACOX1, GHSR,
ESR2, PAX2, GC, FGF1, LRP8, CD68, SLC7A3, ATP12A, ATP4A, IL1RN, CKMT2, SERPINC1, ACTA1, UGT1A9, LIPC, SSTR5, PRDM11, CRAT, NOS3, NELFCD, PNMT, IL21, HSPA1L, ACYP2, UGT1A1,
DCX, HHEX, NOX3, JUN, NFKB1, CD59, AMH, RNASET2, CYP20A1, MEN1, PLAT, ITGAM, GGT2P, RSBN1, SLC30A8, PIDD1, CASP3, NGRN, TGM2, OR2AG1, SYT1, LMOD1, GAPDH, FGFR1, GPD2,
RTRAF, SLN, FBXL20, SUCLG2, ENO3, UCP2, GLS2, TEKT1, HRAS, ZNF157, CCDC6, PER2, ADAD1, QPCTL, RGS12, ID1, DCT, BIRC3, LDLR, PRSS21, STT3A, FBXO15, PRORP, TTN, NETO1,
CD44, MAP1A, DISP3, PHTF1, PROS1, SLC36A2, ZCCHC12, CAPSL, SIAE, LDHAL6B, AMY2B, PAAF1, SALL1, RABGGTA, THY1, MBIP, HAS2, NAALADL1, SLC2A1, BPGM, LCT, SLC39A10, PGAM2, BARHL1, SHH,
UGT1A4, SLC16A10, TUBA1A, SNX2, MARK1, CLEC16A, MON1A, TXNDC9, INHA, ANGPT1, LGALS1, GLB1, IGKV1D-42, HSP90B1, PITX1, CARTPT, USP33, SOX3, LCLAT1, GUSB, CERS5, ABR, MXD3, GPR39, NGDN,
UACA, ITIH1, UNG, LILRP1, ZNF165, FKBP1B, CYS1, TOX, KCNE4, LGALS3BP, HLA-DPB2, PTPN4, KALRN, GNAI3, KCNE5, CD58, OPN1MW2, ICAM3, BMP8A, THEM5, OPN1LW, OPN1MW, HAT1, HOXB2, HOXA2,
AUH, IL16, SEL1L, ITIH2, LDHAL6A, TNS1, SNN, ARPC5L, CKMT1A, SULT1A3, LAIR2, LRRN1, CKMT1B, PSME3, LDHC, MUC15, HLX, GMPS, LDHB, TRIO, GLIS1, SMOC2, ITIH3, SERP1, FOXP2,
KCNJ14, KCNAB2, FCGR2C, CASK, ICAM2, GOT1L1, NR2F6, CKB, GPHA2, RHPN2, RAB2A, TNFSF9, REXO1L1P, MIR222, LALBA, GLIS2, RER1, SFTPB, RXRB, FCRLA, MMP23B, PSMA6, MSX1, PROK1, ST3GAL1,
SHOX, SULT1A4, ARID5B, GAGE1, EARS2, PTPN21, TAB2, FRK, HLA-DMA, GLI2, TAS1R1, PIP, INTS11, PLD4, CDIPT, IGFALS, XKR4, EPHA5, SPPL2A, BTD, PRRC2A, ABCF1, GPT2, ITM2A, NAT9,
KRT20, SORBS1, FCRL5, WWTR1, SPART, CHRNA9, ICA1, MCM8, DERL3, ERP29, CD83, CDK16, C1QTNF6, MICA, ST6GAL1, BANK1, VNN2, PRDM16, MCRIP2, NPBWR1, EBF3, ACSBG1, PTN, CHST7, UXT,
PARN, BTNL2, MINK1, IL12A, ITPR3, PTPN13, CBX4, LHFPL6, BCAS3, TNFRSF4, ANKRD55, UEVLD, USP11, SDHA, STAT4, ATP1B2, CHST2, GLMN, PRAMEF12, PNP, SERPINA9, KMT5B, AFM, GLI1, UBASH3A,
PSIP1, INHBC, INSL5, CXCR5, PRDX2, CYP21A2, BCKDHB, TNFRSF6B, TNFRSF1B, CR1, GPT, TADA3, B4GALT6, BCL2, CKM, GNB3, SPTAN1, LNPEP, HYAL2, NLRP12, ITGAL, NTNG1, NCOA4, NOL3, TARP,
ACSM2A, NEUROD2, CCAR1, NTNG2, SIX4, FGFR2, SAR1A, RAP2B, RAB1B, FRS2, ADH5, F2R, ARF3, SFTPC, NKX6-1, CITED1, NOTCH1, VPREB1, GAGE12I, TCHH, IGLV2-14, MCM3, ASPH, RPS6KA1, PCSK2,
TRIB1, RASSF7, CLIC6, LGALS7B, IRX5, RASSF8, PDGFA, SNAI3, TMEM127, NODAL, CEL, TNFRSF25, LIN52, ABCA1, IRX4, FRG1, GRHL1, ACAP3, UST, SP3, ACOT7, GP2, CHST14, SMARCAL1, RASSF6,
CD3D, TCIM, WDHD1, RXRA, CRABP1, SLC1A3, TBCA, HES2, ENO2, NAA50, MEMO1, THOP1, COL3A1, ASMT, OSCAR, SLC12A2, TSPY3, TSPY10, GCOM1, HTRA2, TGM1, PLEK2, RLN2, HLA-G, ANKRD11,
PDK2, CA10, PROK2, ITPK1, HOXB4, SCG5, STX16, GMPR, CA4, ODF4, SGPL1, MRAP, IRX1, CLEC4C, SDHAF2, CCL13, DKK4, ID4, OR2H2, CXCL14, SLC25A20, CFD, CETP, PGAM1, SLC13A1,
TLK2, ANXA6, C11orf58, C1QTNF5, DMXL2, RASSF3, CDK5R2, CYP1A2, ARC, CADM1, PCDH11Y, VKORC1, FOXI1, BDH2, ADH7, HSPB7, RBFOX3, EFHD1, TSPAN1, CYB5A, CREBBP, LHX4, USP8, NUMA1, ID3,
GPANK1, PDGFB, PCK2, APPL1, SAV1, SERPINA4, NHLH2, PRDX1, INSL3, CLTA, UROD, HRK, SMARCD3, PDE2A, SNAP23, HNMT, TFPI, IL13, SRCAP, PMF1, ADM, ARAP1, RPSA, GNPDA1, PITPNB,
PDE1A, SULT1A1, ADRB3, RASSF1, MIB2, SLC1A2, ATP13A1, CEPT1, HLA-E, PSMB3, AZU1, RBP4, OPTC, NEFH, L1CAM, HMGCR, LATS1, SEPTIN2, CYP24A1, PCDH11X, GSX1, CIAO1, HNRNPDL, CD84, SIX6,
CLCN6, UGT1A7, SLC27A1, AGT, SCARA5, ABCB6, NID1, GLTP, CYP2C9, CEP43, TGFB3, GAP43, CHPT1, VEGFC, AFF2, COG6, IGLV7-43, CYREN, PSG5, GART, PTPRN, AMY2A, EDC3, SLC7A8, CYP3A4,
IFT80, ELP1, HNRNPC, SLC5A3, KHDRBS3, DACT2, FRRS1L, CRYBB2, NLRP1, AP1G1, HS6ST2, NME4, IRF6, PTMS, NME3, NEFM, GAL, ALPI, SLC30A2, SECISBP2, NCOR2, NOX5, ID2, HSPD1, KCNQ4,
KCNA2, AMELY, FCN1, IL22, CASS4, CALB2, VEGFD, TNFSF4, FOXP4, CTRL, CALB1, C9, ITGA4, PHB1, TPT1, SSX2IP, RSPO1, CLEC3A, CD8A, CAPNS1, TNFRSF1A, CLEC2B, SERPINB6, RASSF2, SERPINB3,
SRRM2, TNNI1, GPX7, INPP5J, ATP11A, NIN, UGT1A6, CD5L, NPR1, GUCY2C, LAMA2, CPLX1, MYCL, SRSF5, GAS6, NTF3, PLCH2, SDC2, ZCCHC7, AVPR2, EBF1, PTPN2, NTS, SULT2B1, AMELX,
MIR221, GCDH, STN1, YME1L1, CXCL13, PRSS50, MIF, CTSD, NDRG1, SOD3
